Organism: Mus musculus
Source: miEAA, miRWalk GO mature

microRNAs (1):
mmu-miR-124-3p

microRNA set: GO0001845 phagolysosome assembly
